Organism: Sus scrofa
Source: Gene Ontology annotations
Aspect: biological process
Evidence codes: IBA biological aspect of ancestor; IEA electronic annotation; ISS sequence or structural similarity

Genes annotated directly (3):
- ABCB6 (ATP binding cassette subfamily B member 6): involved in, IEA
- HMOX1: involved in, ISS
- HPX (hemopexin): involved in, IBA

Further genes annotated to more specific terms (20):
A0A286ZXY0, ABCB10, ABCC2, ALAD, ALAS1, ALAS2, ATP5IF1, BLVRA, BLVRB, COX10, COX15, CPOX, FECH, FLVCR1, FXN, HMOX2, PGRMC1, PPOX, UROD, UROS

GO term: heme metabolic process
The chemical reactions and pathways involving heme, any compound of iron complexed in a porphyrin (tetrapyrrole) ring.
Identifier: GO:0042168
Synonyms: haem metabolic process; haem metabolism; heme metabolism
Parent terms: is a porphyrin-containing compound metabolic process; is a pigment metabolic process
Child terms with annotated genes: heme biosynthetic process (16); heme oxidation (2); heme catabolic process (5)
